GO0060510 type ii pneumocyte differentiation
Rattus norvegicus, miEAA, miRWalk GO mature

microRNAs (3):
rno-miR-1-3p rno-miR-320-3p rno-miR-206-3p
